Organism: Xenopus tropicalis
Source: Gene Ontology annotations
Aspect: molecular function
Evidence codes: IBA biological aspect of ancestor; IEA electronic annotation

Genes annotated directly (1):
- isyna1: enables, IEA; IBA

GO term: inositol-3-phosphate synthase activity
Catalysis of the reaction: D-glucose 6-phosphate = 1D-myo-inositol 3-phosphate. This reaction requires NAD, which dehydrogenates the CHOH group to CO at C-5 of the glucose 6-phosphate, making C-6 into an active methylene, able to condense with the aldehyde at C-1. Finally, the enzyme-bound NADH reconverts C-5 into the CHOH form.
Identifier: GO:0004512
Parent terms: is a intramolecular lyase activity
